microRNA set: RP11-1136J12.1
Species: Homo sapiens
Database: miEAA, NPInter precursor

microRNAs (2):
hsa-mir-196a-2, hsa-mir-98
